# xeroderma pigmentosum group A

Organism: Homo sapiens
Source: Alliance of Genome Resources disease annotations
Evidence codes: IAGP association of genotype and phenotype; IEA electronic annotation

A xeroderma pigmentosum characterized by involvement of the central and peripheral nervous systems in addition to cutaneous lesions that has material basis in caused by homozygous or compound heterozygous mutation in the XPA gene on chromosome 9q22.

Associated genes (2):
- ERCC4 (ERCC excision repair 4, endonuclease catalytic subunit): implicated via orthology, IEA based on xpf-1 (Cel)
- XPA (XPA, DNA damage recognition and repair factor): implicated, IAGP | implicated via orthology, IEA based on RAD14 (Sce), Xpa (Mmu)

Identifier: DOID:0110843
Synonyms: xeroderma pigmentosum 1; xeroderma pigmentosum complementation group A; xeroderma pigmentosum I; XP1; XPA; XPA-RELATED CONDITION
Parent terms: is a xeroderma pigmentosum
